autosomal recessive nonsyndromic deafness 49
Mus musculus, Alliance of Genome Resources disease annotations

An autosomal recessive nonsyndromic deafness that is characterized by prelingual onset with moderate to profound, stable hearing loss and has material basis in mutation in the MARVELD2 gene on chromosome 5q13.

Identifier: DOID:0110506
Synonyms: autosomal recessive deafness 49; AUTOSOMAL RECESSIVE NONSYNDROMIC HEARING LOSS 49; DFNB49; MARVELD2-RELATED CONDITION; MARVELD2-RELATED DISORDERS; neurosensory deafness, autosomal recessive 49
Parent terms: is a autosomal recessive nonsyndromic deafness
Evidence codes: IEA electronic annotation; TAS traceable author statement

Associated genes (1):
- Marveld2 (MARVEL (membrane-associating) domain containing 2): implicated, TAS (Marveld2<tm1Sats>) PMID:26677943; TAS (Marveld2<tm1.1Sria>) PMID:23979167 | implicated via orthology, IEA based on MARVELD2 (Hsa)
